Organism: Homo sapiens
Source: Enrichr library MAGMA Drugs and Diseases
Set type: genes mapped to variants associated with a trait
Resource: https://github.com/nybell/drugsets/tree/main/DATA/GENESETS

Genes (44):
- ABL1 (ABL proto-oncogene 1, non-receptor tyrosine kinase)
- ARAF (A-Raf proto-oncogene, serine/threonine kinase)
- ATM (ATM serine/threonine kinase)
- ATXN1L (ataxin 1 like)
- BRAF (B-Raf proto-oncogene, serine/threonine kinase)
- CDKN2A (cyclin dependent kinase inhibitor 2A)
- CIC (capicua transcriptional repressor)
- CTNNB1 (catenin beta 1)
- DDX43 (DEAD-box helicase 43)
- DUSP6 (dual specificity phosphatase 6)
- EGFR (epidermal growth factor receptor)
- ERBB3 (erb-b2 receptor tyrosine kinase 3)
- ETV1 (ETS variant transcription factor 1)
- ETV4 (ETS variant transcription factor 4)
- ETV5 (ETS variant transcription factor 5)
- FGFR1 (fibroblast growth factor receptor 1)
- FGFR2 (fibroblast growth factor receptor 2)
- FGFR3 (fibroblast growth factor receptor 3)
- G6PD (glucose-6-phosphate dehydrogenase)
- GNA11 (G protein subunit alpha 11)
- GNAQ (G protein subunit alpha q)
- HRAS (HRas proto-oncogene, GTPase)
- KIT (KIT proto-oncogene, receptor tyrosine kinase)
- KRAS (KRas proto-oncogene, GTPase)
- MAP2K1 (mitogen-activated protein kinase kinase 1)
- MAP2K2 (mitogen-activated protein kinase kinase 2)
- MAP2K3 (mitogen-activated protein kinase kinase 3)
- MAP2K4 (mitogen-activated protein kinase kinase 4)
- MAP2K5 (mitogen-activated protein kinase kinase 5)
- MAP2K6 (mitogen-activated protein kinase kinase 6)
- MAP2K7 (mitogen-activated protein kinase kinase 7)
- MET (MET proto-oncogene, receptor tyrosine kinase)
- NF1 (neurofibromin 1)
- NRAS (NRAS proto-oncogene, GTPase)
- PIK3CA (phosphatidylinositol-4,5-bisphosphate 3-kinase catalytic subunit alpha)
- PRKCH (protein kinase C eta)
- RAF1 (Raf-1 proto-oncogene, serine/threonine kinase)
- RASA1 (RAS p21 protein activator 1)
- RB1 (RB transcriptional corepressor 1)
- SRC (SRC proto-oncogene, non-receptor tyrosine kinase)
- STAG2 (STAG2 cohesin complex component)
- STK11 (serine/threonine kinase 11)
- TP53 (tumor protein p53)
- VHL (von Hippel-Lindau tumor suppressor)

Set: Trametinib
